# microphthalmia

Organism: Homo sapiens
Source: GenCC gene-disease validity submissions

Genes (4):
- GDF6 (growth differentiation factor 6): definitive (autosomal dominant, G2P)
- MYO10 (myosin X): definitive (autosomal recessive, LiferaOmics) PMID:29450879 PMID:39504961
- VSX2 (visual system homeobox 2): strong (autosomal recessive, Ambry Genetics)
- ZNF219 (zinc finger protein 219): limited (autosomal recessive, Ambry Genetics)

Identifier: MONDO:0021129
